GO term: negative regulation of protein kinase activity
Species: Saccharomyces cerevisiae S288C
Database: Gene Ontology annotations
Description: Any process that stops, prevents, or reduces the frequency, rate or extent of protein kinase activity.
Identifier: GO:0006469
Synonyms: down regulation of protein kinase activity; down-regulation of protein kinase activity; downregulation of protein kinase activity
Parent terms: is a negative regulation of protein phosphorylation; is a negative regulation of kinase activity; is a regulation of protein kinase activity
Child terms with annotated genes: negative regulation of protein serine/threonine kinase activity (1); negative regulation of cyclin-dependent protein kinase activity (1)
Aspect: biological process
Evidence codes: IDA direct assay

Genes annotated directly (2):
- TEF1 (translation elongation factor EF-1 alpha): involved in, IDA PMID:21849502
- TEF2 (translation elongation factor EF-1 alpha): involved in, IDA PMID:21849502

Further genes annotated to more specific terms (1):
- CDC6 (AAA family ATPase CDC6)
